Unilateral Breast Carcinoma
Homo sapiens, Harmonizome dataset DisGeNET Gene-Disease Associations

Link: https://www.disgenet.org/browser/0/1/0/C1710547
Set type: disease
Association: gene-disease associations curated from genetic association studies
Measurement: genetic association by data aggregation from genome-wide association and other genetic association studies

Genes (7):
- PALB2 (partner and localizer of BRCA2)
- TP53 (tumor protein p53)
- BRCA1 (BRCA1 DNA repair associated)
- BRCA2 (BRCA2 DNA repair associated)
- ERBB2 (erb-b2 receptor tyrosine kinase 2)
- PGR (progesterone receptor)
- ATM (ATM serine/threonine kinase)
